Set: phosphatidylinositol-3-phosphate biosynthetic process
Species: Homo sapiens
Database: Harmonizome dataset GO Biological Process Annotations
Description: The chemical reactions and pathways resulting in the formation of phosphatidylinositol-3-phosphate, a phosphatidylinositol monophosphate carrying the phosphate group at the 3-position. (Gene Ontology, GO_0036092)
Link: http://amigo.geneontology.org/amigo/term/GO:0036092
Set type: biological process
Association: gene-biological process associations from curated gene annotations
Measurement: association by literature curation

Genes (15):
- ATM (ATM serine/threonine kinase)
- FIG4 (FIG4 phosphoinositide 5-phosphatase)
- INPP4A (inositol polyphosphate-4-phosphatase type I A)
- INPP4B (inositol polyphosphate-4-phosphatase type II B)
- PIK3C2A (phosphatidylinositol-4-phosphate 3-kinase catalytic subunit type 2 alpha)
- PIK3C2B (phosphatidylinositol-4-phosphate 3-kinase catalytic subunit type 2 beta)
- PIK3C2G (phosphatidylinositol-4-phosphate 3-kinase catalytic subunit type 2 gamma)
- PIK3C3 (phosphatidylinositol 3-kinase catalytic subunit type 3)
- PIK3CA (phosphatidylinositol-4,5-bisphosphate 3-kinase catalytic subunit alpha)
- PIK3CB (phosphatidylinositol-4,5-bisphosphate 3-kinase catalytic subunit beta)
- PIK3CD (phosphatidylinositol-4,5-bisphosphate 3-kinase catalytic subunit delta)
- PIK3CG (phosphatidylinositol-4,5-bisphosphate 3-kinase catalytic subunit gamma)
- PIK3R2 (phosphoinositide-3-kinase regulatory subunit 2)
- PIK3R3 (phosphoinositide-3-kinase regulatory subunit 3)
- PIKFYVE (phosphoinositide kinase, FYVE-type zinc finger containing)
